Organism: Homo sapiens
Source: Orphanet rare diseases and associated genes

Associated genes (2):
- CFH (complement factor H): biomarker tested
- CFI (complement factor I): biomarker tested

Disease: De novo thrombotic microangiopathy after kidney transplantation
A rare renal disease characterized by thrombotic microangiopathy developing de novo in kidney transplant recipients with no evidence of occurrence of the disease prior to transplantation. Precipitating factors include antibody-mediated rejection, immunosuppressive medication, viral infections, and genetic abnormalities in the complement cascade, among others. The condition most commonly occurs within the first 3-6 months post-transplantation. Clinical presentation is highly variable and ranges from a limited form confined to the kidney with relatively good prognosis to a systemic variant consisting of the classic triad of thrombocytopenia, microangiopathic hemolytic anemia, and acute kidney injury.
Identifier: ORPHA:244275
Parent terms: is a Thrombotic microangiopathy; is a Rare disorder potentially indicated for transplant or complication after transplantation
